Proteinuria
Homo sapiens, DisGeNET, curated associations

UMLS: C0033687
Class: Finding

Associated genes (43):
- LMX1B (LIM homeobox transcription factor 1 beta): score 0.60; CTD, GENOMICS_ENGLAND; 3 papers
- AGTR1 (angiotensin II receptor type 1): score 0.50; CTD; 1 papers
- TGFB1 (transforming growth factor beta 1): score 0.50; CTD; 1 papers
- HAVCR1 (hepatitis A virus cellular receptor 1): score 0.50; CTD; 1 papers
- NPHS1 (NPHS1 adhesion molecule, nephrin): score 0.41; CTD; 3 papers
- APOE (apolipoprotein E): score 0.40; CTD; 1 papers
- COL4A5 (collagen type IV alpha 5 chain): score 0.40; GENOMICS_ENGLAND; 1 papers
- MYH9 (myosin heavy chain 9): score 0.40; GENOMICS_ENGLAND; 1 papers
- SPP1 (secreted phosphoprotein 1): score 0.40; CTD; 1 papers
- TRPC6 (transient receptor potential cation channel subfamily C member 6): score 0.40; GENOMICS_ENGLAND; 1 papers
- INF2 (inverted formin 2): score 0.40; GENOMICS_ENGLAND; 1 papers
- HLA-DRB1 (major histocompatibility complex, class II, DR beta 1): score 0.31; CTD; 2 papers
- AGT (angiotensinogen): score 0.30; CTD; 6 papers
- ALB (albumin): score 0.30; CTD; 9 papers
- ALOX5AP (arachidonate 5-lipoxygenase activating protein): score 0.30; CTD; 1 papers
- FAS (Fas cell surface death receptor): score 0.30; CTD; 1 papers
- RHOA (ras homolog family member A): score 0.30; CTD; 1 papers
- CLCN5 (Cl-/H+ antiporter 5): score 0.30; CTD; 1 papers
- CTSB (cathepsin B): score 0.30; CTD; 1 papers
- CTSL (cathepsin L): score 0.30; CTD; 1 papers
- CYBB (cytochrome b-245 beta chain): score 0.30; CTD; 1 papers
- DNASE1 (deoxyribonuclease 1): score 0.30; CTD; 1 papers
- DPP4 (dipeptidyl peptidase 4): score 0.30; CTD; 1 papers
- GUSB (glucuronidase beta): score 0.30; CTD; 1 papers
- HLA-B (major histocompatibility complex, class I, B): score 0.30; CTD; 4 papers
- HLA-DQA1 (major histocompatibility complex, class II, DQ alpha 1): score 0.30; CTD; 1 papers
- NR4A1 (nuclear receptor subfamily 4 group A member 1): score 0.30; CTD; 1 papers
- IFNG (interferon gamma): score 0.30; CTD; 2 papers
- IL1RN (interleukin 1 receptor antagonist): score 0.30; CTD; 1 papers
- LEP (leptin): score 0.30; CTD; 1 papers
- MPV17 (mitochondrial inner membrane protein MPV17): score 0.30; CTD; 1 papers
- NCK1 (NCK adaptor protein 1): score 0.30; CTD; 1 papers
- PAK1 (p21 (RAC1) activated kinase 1): score 0.30; CTD; 1 papers
- PAK2 (p21 (RAC1) activated kinase 2): score 0.30; CTD; 1 papers
- POMC (proopiomelanocortin): score 0.30; CTD; 1 papers
- PPARA (peroxisome proliferator activated receptor alpha): score 0.30; CTD; 1 papers
- PTGS2 (prostaglandin-endoperoxide synthase 2): score 0.30; CTD; 1 papers
- REN (renin): score 0.30; CTD; 2 papers
- SCNN1A (sodium channel epithelial 1 subunit alpha): score 0.30; CTD; 1 papers
- SOD1 (superoxide dismutase 1): score 0.30; CTD; 1 papers
- VEGFA (vascular endothelial growth factor A): score 0.30; CTD; 1 papers
- NCK2 (NCK adaptor protein 2): score 0.30; CTD; 1 papers
- MUC16 (mucin 16, cell surface associated): score 0.30; CTD; 1 papers
